GO0017075 syntaxin 1 binding
Homo sapiens, miEAA, miRWalk GO mature

microRNAs (24):
- hsa-let-7b-5p
- hsa-miR-1-3p
- hsa-miR-1229-3p
- hsa-miR-124-3p
- hsa-miR-130b-3p
- hsa-miR-155-5p
- hsa-miR-15b-5p
- hsa-miR-16-5p
- hsa-miR-186-5p
- hsa-miR-19b-3p
- hsa-miR-21-5p
- hsa-miR-25-3p
- hsa-miR-26b-5p
- hsa-miR-30a-5p
- hsa-miR-32-5p
- hsa-miR-331-3p
- hsa-miR-335-5p
- hsa-miR-34a-5p
- hsa-miR-375-3p
- hsa-miR-378a-3p
- hsa-miR-769-5p
- hsa-miR-92a-3p
- hsa-miR-93-5p
- hsa-miR-98-5p
